# PD090128

Organism: Homo sapiens
Source: Probes & Drugs

Targets (4):
- DRD1 (dopamine receptor D1): biochemical pActivity 5.37
- DRD2 (dopamine receptor D2): biochemical pActivity 6.64
- DRD3 (dopamine receptor D3): cellular pActivity 8.49
- HTR2A (5-hydroxytryptamine receptor 2A): biochemical pActivity 6.52
